Organism: Homo sapiens
Source: MSigDB 2026.2.Hs, GO biological process

Members (51):
LIPG FABP6 FABP3 PNPLA3 APOA4 FAAH ABHD16A FABP4 FABP2 PNLIPRP2 PNPLA1 APOC3 APOC1 SORL1 LPL PLIN1 PNLIPRP3 FABP9 GPIHBP1 PAK4 DAGLA ABHD12B ABHD2 CPS1 ABHD6
APOC2 APOA5 LIPE PNLIPRP1 FABP12 PNPLA5 DGKD FABP7 APOA2 AADAC ABHD16B FABP1 FABP5 ABHD12 LIPC MGLL PNLIP DAGLB LYPLA2 PRKACA ABHD5 PNPLA2 PLIN5 GPLD1 PNPLA4
PLB1

Gene list: GOBP_NEUTRAL_LIPID_CATABOLIC_PROCESS
neutral lipid catabolic process
Exact source: GO:0046461
